glycogen storage disease IXD
Mus musculus, Alliance of Genome Resources disease annotations

A glycogen storage disease IX that is characterized by X-linked inheritance of variable exercise-induced muscle weakness or stiffness that has material basis in mutation in the PHKA1 gene on chromosome Xq13.

Identifier: DOID:0111040
Synonyms: glycogenosis due to muscle phosphorylase kinase deficiency; glycogenosis type 9D; glycogenosis type 9E; glycogenosis type IXd; glycogenosis type IXe; glycogen storage disease due to muscle phosphorylase kinase deficiency
Parent terms: is a glycogen storage disease IX; is a X-linked recessive disease
Evidence codes: IEA electronic annotation; TAS traceable author statement

Associated genes (1):
- Phka1 (phosphorylase kinase alpha 1): implicated, TAS (Phka1<I/FnLn>) PMID:7874115 | implicated via orthology, IEA based on PHKA1 (Hsa)
